Organism: Homo sapiens
Source: Rat Genome Database Pathway Ontology annotations
Evidence codes: EXP inferred from experiment

Genes annotated directly: EXP from SMPDB (13):
ALDH7A1, DHTKD1, HADH, DLD, SLC25A2, ECHS1, AADAT, DLST, GCDH, ACAT1, SLC7A2, AASS, PIPOX

Pathway: saccharopinuria pathway
Saccharopinuria, also known as hyperlysinemia type II, is an autosomal recessive condition due to alteration in metabolic pathways of lysine and its derivatives.
Identifier: PW:0001703
Synonyms: alpha-aminoadipic semialdehyde synthase deficiency pathway; hyperlysinemia type II pathway; saccharopine dehydrogenase deficiency pathway; saccharopinuria disease pathway
Parent terms: is a hyperlysinemia pathway
